mmu-miR-1251-5p
Mus musculus, Enrichr library miRTarBase 2017

Set type: experimentally supported targets of a microRNA
Resource: http://mirtarbase.mbc.nctu.edu.tw/

Genes (16):
Mcl1, Peli2, TNFRSF10A, Gys1, Myo1c, Bri3bp, Mplkip, Pde5a, Serpinf2, Mfsd2b, Mcmdc2, Zfp263, Phf14, Ttc7, Lpar2, Inka2
